# MP:0001239 abnormal epidermis stratum granulosum morphology

Organism: Mus musculus
Source: Enrichr library MGI Mammalian Phenotype 2017
Set type: genes associated with a phenotype

Genes (32):
- B4galt1 (UDP-Gal:betaGlcNAc beta 1,4- galactosyltransferase, polypeptide 1)
- Grhl3 (grainyhead like transcription factor 3)
- Gja1 (gap junction protein, alpha 1)
- Sfn (stratifin)
- Nfkbia (nuclear factor of kappa light polypeptide gene enhancer in B cells inhibitor, alpha)
- Lmna (lamin A)
- Elovl3 (ELOVL fatty acid elongase 3)
- Dkc1 (dyskeratosis congenita 1, dyskerin)
- Foxn1 (forkhead box N1)
- Gab1 (growth factor receptor bound protein 2-associated protein 1)
- Krt10 (keratin 10)
- Slurp1 (secreted Ly6/Plaur domain containing 1)
- Sav1 (salvador family WW domain containing 1)
- Cdsn (corneodesmosin)
- Jup (junction plakoglobin)
- Chuk (conserved helix-loop-helix ubiquitous kinase)
- Flg (filaggrin)
- Spink5 (serine peptidase inhibitor, Kazal type 5)
- Cyp7a1 (cytochrome P450, family 7, subfamily a, polypeptide 1)
- St14 (suppression of tumorigenicity 14 (colon carcinoma))
- Lbr (lamin B receptor)
- Egfr (epidermal growth factor receptor)
- Ercc2 (excision repair cross-complementing rodent repair deficiency, complementation group 2)
- Sharpin (SHANK-associated RH domain interacting protein)
- Bcl11b (B cell leukemia/lymphoma 11B)
- Klf4 (Kruppel-like transcription factor 4 (gut))
- Hr (Hr, lysine demethylase and nuclear receptor corepressor)
- Acer1 (alkaline ceramidase 1)
- Alox12b (arachidonate 12-lipoxygenase, 12R type)
- Krt9 (keratin 9)
- Aldh3a2 (aldehyde dehydrogenase family 3, subfamily A2)
- Crh (corticotropin releasing hormone)
